Set: PMC3022727__F6
Species: Homo sapiens
Database: Harmonizome dataset PFOCR Pathway Figure Associations 2024
Description: IPA pathway graphical representation of Aryl Hydrocarbon Receptor Signaling (Pathway Figure Optical Character Recognition, )
Study: PMC3022727
Link: https://pfocr.wikipathways.org/figures/PMC3022727__F6.html
Set type: pathway
Association: protein-pathway associations extracted from figures in published literature
Measurement: association by literature curation

Genes (37):
AHR ALDH18A1 ALDH1A1 ALDH1A3 ALDH1B1 ALDH6A1 CCNA2 CCNE1 CDK6 CDKN1A CDKN1B CDKN2A CHEK1 DHFR ESR2 FAS FASLG GSTA3 GSTA4 GSTK1 GSTM1 GSTM3 GSTM5 GSTO1 GSTT2
HSPB3 MED1 MGST1 MGST2 NCOA7 NFIA NFKB1 POLA1 RARB RARG RB1 TGFB2
